Organism: Gallus gallus
Source: miRDB v6.0
Method: targets predicted by MirTarget, scored from 50 to 100; a score above 80 is most likely real

Predicted targets, score 80 to 90 (12):
SLC1A7 PHAF1 DENND2D OPN1MSW RBP4L CRYAA SERPIND1 DTNBP1 PITPNM3 ERBB4 GPBP1L1 KCNT2

Predicted targets, score 90 to 100 (4):
TP53INP1, STOML1, PLPP2, KLHL15

Transcript models since retired from RefSeq, score 80 or more (3):
XM_015296208 XM_015296206 XM_015296207

microRNA: gga-miR-7459-3p
